Organism: Homo sapiens
Source: KEA3, PIPs library
Content: binding partners predicted by PIPs

Interacting proteins (41):
- TBCB (tubulin folding cofactor B)
- ZAP70 (zeta chain of T cell receptor associated protein kinase 70)
- SNX15 (sorting nexin 15)
- CREBBP (CREB binding lysine acetyltransferase)
- MET (MET proto-oncogene, receptor tyrosine kinase)
- YES1 (YES proto-oncogene 1, Src family tyrosine kinase)
- ITK (IL2 inducible T cell kinase)
- PTPN9 (protein tyrosine phosphatase non-receptor type 9)
- SYK (spleen associated tyrosine kinase)
- EPHA2 (EPH receptor A2)
- SRC (SRC proto-oncogene, non-receptor tyrosine kinase)
- BTK (Bruton tyrosine kinase)
- STAT5A (signal transducer and activator of transcription 5A)
- TBCE (tubulin folding cofactor E)
- NCALD (neurocalcin delta)
- FYN (FYN proto-oncogene, Src family tyrosine kinase)
- SHC3 (SHC adaptor protein 3)
- STAT3 (signal transducer and activator of transcription 3)
- MATK (megakaryocyte-associated tyrosine kinase)
- RASA1 (RAS p21 protein activator 1)
- ERBB2 (erb-b2 receptor tyrosine kinase 2)
- GRB7 (growth factor receptor bound protein 7)
- SH2B3 (SH2B adaptor protein 3)
- PPP1R14C (protein phosphatase 1 regulatory inhibitor subunit 14C)
- EPRS1 (glutamyl-prolyl-tRNA synthetase 1)
- EGFR (epidermal growth factor receptor)
- SOCS5 (suppressor of cytokine signaling 5)
- CBLC (Cbl proto-oncogene C)
- MST1R (macrophage stimulating 1 receptor)
- PTPN6 (protein tyrosine phosphatase non-receptor type 6)
- TEC (tec protein tyrosine kinase)
- GRB2 (growth factor receptor bound protein 2)
- BMX (BMX non-receptor tyrosine kinase)
- STAT5B (signal transducer and activator of transcription 5B)
- JAK2 (Janus kinase 2)
- ABL2 (ABL proto-oncogene 2, non-receptor tyrosine kinase)
- PTK2B (protein tyrosine kinase 2 beta)
- PDGFRB (platelet derived growth factor receptor beta)
- SLA2 (Src like adaptor 2)
- PTPN2 (protein tyrosine phosphatase non-receptor type 2)
- ERBB3 (erb-b2 receptor tyrosine kinase 3)

Kinase: PTK6 (protein tyrosine kinase 6)
